SPONDYLOCARPOTARSAL SYNOSTOSIS SYNDROME
Homo sapiens, Enrichr library DisGeNET

Set type: genes associated with a disease
Resource: https://www.disgenet.org

Genes (16):
- ADI1 (acireductone dioxygenase 1)
- CALCA (calcitonin related polypeptide alpha)
- CAT (catalase)
- CCND1 (cyclin D1)
- CD59 (CD59 molecule (CD59 blood group))
- CS (citrate synthase)
- CTNNB1 (catenin beta 1)
- CXCL8 (C-X-C motif chemokine ligand 8)
- FLNB (filamin B)
- HBG2 (hemoglobin subunit gamma 2)
- ICAM1 (intercellular adhesion molecule 1)
- IL10 (interleukin 10)
- MYH3 (myosin heavy chain 3)
- SCT (secretin)
- TNF (tumor necrosis factor)
- VCAM1 (vascular cell adhesion molecule 1)
